Organism: Homo sapiens
Source: ChEA3 tissue library, breast
Content: genes co-expressed with the factor in samples of this tissue

Co-expressed genes (300):
UGT3A1 ZNF660 MST1L USP17L11 RP11-811I15.1 PSORS1C1 HMGB3P2 FRMPD2B STRADBP1 AC005154.7 SLC35F4 RP11-61K20.1 BST1 NKX2-4 AC017081.2 PNPLA1 RP11-537H15.4 RP11-46D6.5 SPEM2 POLR3GP2 OR2AQ1P SPEM1 RP11-46P12.1 RP11-344A7.1 OR10AA1P
AC018735.1 RP11-567B20.1 LL22NC03-84E4.11 RP11-23B5.2 IFNWP4 FAM90A22 RP11-56P9.6 RP11-446H18.1 RP11-191H23.1 RP11-301G19.2 AK6P1 IGHEP1 XRCC6P5 KRT18P38 CTD-2037K23.1 HIGD1AP17 MTCP1 RP11-46D6.4 LRRC74A GSTA11P POU4F3 USP17L8 RPL7P22 SPZ1 CLEC4GP1
PSORS1C2 RP11-384D10.1 DUX4L32 RP11-72M10.4 POLR3K TUBB1P1 RP11-211A18.1 AADACL3 OR5BJ1P EIF4E1B SUN3 CTBP2P4 FAM90A4P RP11-586E1.1 SAPCD2P3 RP11-272G22.3 OR13K1P RP11-393N4.1 OR7E111P AP000721.4 TLL2 GLB1L RP11-81B10.2 RP3-422G23.4 USP17L15
TRIL CTD-2126E3.5 MADCAM1 TMEM72 RPS12P21 FRMPD2 CTC-360J11.7 PFN1P12 GJB6 RP11-622O11.5 TUBB8P11 RYR3 USP17L9P PRPF38AP1 AC019109.1 SCIMP RP11-485B17.10 HSPA12A HCAR2 RPL7P12 SLC1A7 CH17-13I23.2 CPQ OXCT2 TP53TG5
RP11-59E19.3 ERG SLC60A2 RP11-432M8.5 IGKV1OR1-1 BRCC3P1 OR7E155P IZUMO2 STX1A NEXMIF LCE1A USP17L17 TAF3 RP1-95L4.3 RP11-597D13.7 FRMPD3 RUNX3 CTD-2530H12.5 CPNE6 OR4C48P RP3-336K20__B.2 TMEM238L PRELID3A KYNUP2 KB-1027C11.4
SYT15 WFDC3 NF1P8 RP11-321E2.2 FAM90A24 RPL21P104 RP11-432M8.12 RP11-687F6.4 RP11-67P15.1 THSD7B CFAP68 HMGB1P39 CHST5 ARHGAP42P5 RFTN2 USP17L16P RP11-250H24.6 ARHGAP42P4 OTUD4P1 AC073465.1 ZNF843 DUX4L46 SLC51B ZNF473 RP11-1281K21.3
MAGOH2P MST1P2 NDST2 SYT6 TNFRSF9 ARPIN AC009487.6 MROH8 USP17L6P ZBTB8B AGMO NKAIN3 MPPE1P1 ANXA13 LDB1 SLC13A3 VNN3P SLC17A4 ZFP37 LRRC37A5P USP17L14P ZNF583 RP1-40G4P.1 ZNF543 RP11-505K9.4
USP17L10 TUBB8P6 ABC7-42404400C24.1 RLN3 RP11-134E15.1 POMGNT1 FAM90A2P COQ6 FAM90A12 PSMB3P2 RP11-359B20.1 NF1P6 MTND2P12 PASK SLC44A3-AS1 C5orf47 CLUH L1TD1 RP3-389A20.2 MSS51 RP11-166N6.3 TUBB3P1 EFHC1 RP11-62H7.2 RASGRP4
TTC41P RP11-362I1.2 AC012078.2 CEACAM20 FAM161A RPL3P11 USP17L7 PNOC GOLGA8VP CRAT FTLP6 PFN1P3 LINC03041 SMCO4 PFN1P4 CTD-2006C1.13 FAM90A10 OR10AK1P OR7E108P ABCB5 AC002310.10 AFAP1 CH17-60O17.11 IGHVII-44-2D RP11-472B18.1
USP17L2 MLECP1 MAK RP11-29O6.2 ZNF226 RP1-273G13.1 ARMH3 AIRE KARS1P2 CFL1P1 RP11-432M8.9 RP11-640M9.4 DENND2A GCK RP1-34L19.1 NICN1 TUBB8P10 RP4-756H11.5 CEP19 ZNF737 PPIL3 PRR23C CRIPTO BUD23 LILRA5
EBPL TMUB2 NPAS3 IGKV1OR2-118 RP11-501C14.9 FAM90A9 MAGI2 FAM90A26 TMEM132B AS3MT DENND5B HSD17B1 PREX2 IFT25 TCP11X3P AC004893.10 GS1-124K5.12 MST1 AC025335.1 CALHM1 AKAP5 HSF5 ASB18 ZNF620 KLHL30
VSX1 SNX22 LINC01347 AC105342.1 AC068279.3 RPL6P25 TUBB8P5 RP11-220D10.1 MAP1LC3C TRMT9B CTD-2651B20.5 TSLIG3B BHLHA15 AC026954.6 CHRNA3 NUTF2P5 LIX1 RP11-1217F2.21 TUBB4B APOBEC3D FDXACB1 ZNF566 DUX4L47 RXRB PIWIL2

Transcription factor: LHX9 (LIM homeobox 9)
